# autosomal recessive thrombophilia due to protein C deficiency

Organism: Danio rerio
Source: Alliance of Genome Resources disease annotations
Evidence codes: IEA electronic annotation

A protein C deficiency characterized by typically early onset of venous thrombosis although in some cases it may have a milder, later onset that has material basis in homozygous or compound heterozygous mutation in the PROC gene on chromosome 2q14.3.

Associated genes (1):
- proca (protein C (inactivator of coagulation factors Va and VIIIa), a): implicated via orthology, IEA based on PROC (Hsa)

Identifier: DOID:0111904
Synonyms: hereditary thrombophilia due to protein C deficiency, autosomal recessive; PROC deficiency, autosomal recessive; protein C deficiency, autosomal recessive; THPH4
Parent terms: is a autosomal recessive disease; is a Congenital Thrombotic Disease, due to Protein C Deficiency
